Relations of Homo sapiens TOM1L1 in MSigDB transcription factor motif sets, through Pathway Commons

TOM1L1 has its expression controlled by EBF2; ETS2; PAX4; SREBF1; STAT4; STAT6; TCF3.